Factor: zen (zerknullt)
Species: Drosophila melanogaster
Database: ChIP-Atlas target genes
Method: ChIP-seq peaks within 1 kb of the transcription start site, averaged over public experiments; at most 1,000 genes are listed

Genes ranked by mean peak score (1000):
CG46339, ORY, Cht7, Con, Prtl99C, CG42592, Atg16, CG12679, btsz, Btk, alpha-Est1, CG12708, mRpL13, CG10602, Gnpnat, tun, CG8249, Socs16D, SNCF, CG14111, VhaAC45, Gnptab, Osi8, Patj, Ulp1,
mus312, mrva, CG42307, pll, TfIIA-L, Magi, CG9406, Eaf6, vig2, TTLL5, CG31510, Sap-r, mio, daed, CG42371, CG15386, caps, sdt, CG4174, CG13380, gdl-ORF39, gdl, Z600, CG7841, Sema2a,
CG11964, CG9922, Ir68a, sif, CG46320, CG11050, CheA84a, Ac78C, CG9168, CG13428, CG13427, D19B, CG43293, Socs36E, CG17681, CG7692, grh, CycT, jvl, eff, CG31253, CG31131, CG4849, CheB93b, tld,
Sar1, CG4702, Tgi, Abp1, tkv, tsg, gd, Lapsyn, CG12420, prage, Adar, zfh2, prod, RpL30, nht, jar, Tfb5, SelT, Rtnl1, CG31917, beat-Ia, PRL-1, EndoGI, shn, Golgin245,
Svil, CG31676, Dlg5, CG4970, olf413, tutl, Art2, GstD11, CG10035, FAM21, CG11180, Cyfip, Fkbp39, CG7156, 14-3-3epsilon, PhKgamma, Pax, CG13085, Alp12, KP78b, KP78a, ptc, E(spl)m5-HLH, mIF2, SAK,
Cdk12, egr, CG14762, Abl, AGO1, cmet, cana, slp2, Dpm3, seq, Kdm4B, CG17724, CG10898, phu, CG16779, CG5196, CkIIbeta, Ama, chn, ro, T48, nrv2, psq, Rab26, Pc,
Nrt, CG13430, BORCS7, Uba1, CG43273, Kaz, ftz, Sirup, CG7227, CG8861, CG15646, Actn3, Teh1, Der-1, disco, CG13692, CG11885, fal, Vps16A, TrpRS, Sfmbt, CG5439, CG43925, tyf, Tip60,
CG5273, CG12702, InR, CREG, CG42324, CG32267, CG14971, geko, CG33170, CG33169, yellow-e3, CG14937, Np, rho-7, CG8298, RfC38, CG4751, nuf, nan, gprs, CG18528, Alk, fy, emb, eIF4E6,
CG1951, Roc2, Buffy, Unc-115a, CG2915, sll, pre-mod(mdg4)-O, pre-mod(mdg4)-N, pre-mod(mdg4)-AA, CG13713, RpL21, stet, mus301, Setx, Asator, Ssl1, Chro, wake, CG42851, QIL1, Clc, CG6951, CG17233, Ptip, Dhc62B,
CG6073, CG34130, Taf1, Tlk, Rala, Nhe3, lbe, CG42788, l(3)mbn, bmm, Tdrd3, Secp43, ND-B8, toy, fand, CG6191, CG45088, Hsl, Ate1, trh, Edem2, CG16974, Cnx99A, CG12730, Desat1,
CG46427, CG17207, CG13970, PAN3, bbg, CG11211, kmr, unc-5, exex, Frl, CG13484, p120ctn, CG31612, nemy, vas, solo, TfIIS, CG18063, dunk, Dronc, CG6685, vsg, SH3PX1, siz, lace,
Tsp96F, SppL, CG8993, CG1317, lobo, mRpL47, Kdm3, CG8176, CG30020, Miga, CG1440, CG4612, Brca2, CG11608, CG15390, Atxn7, Spn28Db, CG15480, blot, spo, CG13949, CG7546, mEFTs, Dhc36C, slam,
inc, CG14795, CG12986, Nup358, CG42724, CG10286, MFS3, H15, Haspin, Arp2, ham, Ptp99A, sktl, mtSSB, ckn, skd, Moe, CG17883, CG33640, Usp32, Rab8, RpL23A, Vha16-1, SREBP, Gyc76C,
CG42637, BubR1, mRpL53, CG33155, PSMG1, Caf1-105, CG11777, CG10979, CG11123, Slu7, Pkc98E, CG18476, fkh, Fmr1, CAH7, CG30338, CG1902, sli, GCS2alpha, CG13893, mRpS6, aqz, Cip4, pAbp, sowah,
Scm, Dh44, eIF3a, CG1074, Mapmodulin, CG4293, Appl, Su(z)2, Spt-I, GLaz, crc, Mondo, Wbp2, CG10948, Gbeta76C, CG8765, CG11030, Gnf1, CG43725, stg, CG45544, Rca1, mgl, dock, CG3862,
trbd, dmt, dib, velo, rdx, Sbds, tal-AA, tal-3A, tal-2A, tal-1A, Rubicon, g, CG11629, Creld, vg, CheB93a, CG5674, Rlb1, Ras85D, CG11360, Syx1A, Gp150, CG6621, mRpL11, HtrA2,
CG13653, Myo31DF, CG6094, ck, Letm1, Ir60b, CG33679, hid, Vps28, kri, S6k, CG9992, Abd-B, Vha55, Snx3, glo, COX5A, esg, CG11857, srp, myo, ey, CG13029, Spec2, Dph4,
mbc, Nup98-96, CG7707, Afg3l2, BNIP3, htk, eEF1alpha1, ERp60, dsx, CG40191, CG34224, CG13217, CG13216, pkaap, pbl, crp, nocte, CG2889, Atpalpha, RabGGTa, RpL23, CG13531, cnc, Pi3K68D, Nufip,
Atg3, zen, Clamp, Kank, SoxN, CG8654, Dap160, pths, CG9135, CG6966, CG9902, CG33791, CG18170, CG12104, l(3)psg2, Mat1, COX7AL2, Zip99C, CG34133, usp, CG4313, Actn, porin, SmydA-3, CG7650,
CG33465, CG32196, gish, Mhcl, CG13454, jagn, Lrp4, CycD, CG2082, Obp47b, CG7741, beta'COP, CG9302, lin-52, dachs, CheA29a, CG15771, PRAS40, Cks30A, Akt, RpS4, corto, Pink1, CG14464, mars,
drk, CG17486, D19A, CG7386, CG15696, mid, CG18766, CG14321, pan, cib, mino, rhea, CG43844, Sox102F, Orc4, CG12849, CG8089, CG7544, nej, P5cr-2, CG5823, ThrRS, Patsas, tej, EDTP,
Mpcp2, CG43246, plu, RpS18, PCNA, Sry-alpha, Ptx1, CG33293, E(spl)m4-BFM, Dph2, CG14860, Ndc1, CG31141, CG8929, Tim17b, Atf-2, zf30C, grn, CG31729, l(3)neo43, Tm1, MRG15, Ehbp1, Rab7, Pfrx,
CG31441, CG17721, Epp, CG9380, 18w, lectin-22C, Su(dx), dom, CG30394, CG2162, Rab1, Idi, AP-2sigma, CG2765, nxf4, su(Hw), dod, Polr2I, Ptr, l(3)87Df, CG46281, CG46280, RpL41, NaCP60E, trbl,
mRpL4, CG4440, SMC1, Hsp68, COX4, ced-6, toc, dac, wrd, Polr2F, CG14891, bbx, uif, ph-p, Top2, HP1D3csd, CG33177, CG10026, Uck, CG34290, ph-d, Iswi, CG33672, Mvk, B-H2,
eIF4H1, eIF2gamma, TER94, Su(var)3-9, Set, ND-B14.5B, CG34015, CG3548, ATPsynF, CG13306, CG10470, Dpit47, Adf1, l(3)04053, CG7369, alt, CG8366, CG7655, mkg-p, Tpt, CG13667, yps, Wdr62, timeout, CG34308,
CG8960, Ars2, bun, Smg5, Ance, PolI, CG3609, Pss, l(2)09851, Nubp2, Kap-alpha1, Ccdc58, CG14104, CG12581, Fkbp12, CG34214, AANATL4, Prosalpha6, Npc1a, CG3638, CG14915, Mfe2, snRNP-U1-70K, CG17065, CG16815,
Tsp47F, zfh1, agt, PEK, His3.3A, CG14036, ox, nod, Dgkepsilon, CG14926, Doa, RpS21, CG3104, alpha-Man-Ib, Pdhb, Mcm7, shot, ArfGAP1, wap, Usp2, dpr16, CG3651, DCTN4-p62, SNF4Agamma, Spf45,
CG14427, retn, l(2)34Fd, dgo, Rab14, Prosbeta5, CG31523, MED23, Gmer, CG42680, CG2059, CG1677, CG9801, CG9628, Nasp, Sec23, MTA1-like, Tnpo, Sf3b6, CG6761, CG16711, fd102C, Uch-L5, Jarid2, Scsalpha1,
NAT1, Mpc1, CG42613, unc, Patr-1, bdwf, CG15445, mRpL1, blp, PlexB, CG9626, CG5478, kat80, Prosalpha4, mthl14, GstS1, E(bx), CG12054, ATPsynC, sina, lectin-28C, KLHL18, GCC185, CSN6, CG15876,
dco, CaMKII, ome, Ugt316A1, Sfxn2, Nrg, CG43121, S6KL, pnt, CG34253, PMCA, Hcf, smg, CG5087, apt, Cul5, Bicra, exd, eIF5, CG46312, Vamp7, Sting, Dys, CG32767, Opa1,
Girdin, MnM, eIF4G2, bon, Pus1, CG33111, CG2182, wuho, dmpd, Top3beta, Rad60, EloA, spg, Apc, CG5888, ics, Rm62, SdhAL, Polr3A, Or85f, CG34117, Cpsf5, CG4022, Remo, lig,
CG17977, lgs, RpL22, Fpgs1, CG10139, Scsalpha2, Pino, trio, Dfd, CG9205, Hsp70Ba, Blimp-1, Prosap, UQCR-Q, mdy, GlcAT-S, Pomp, RFeSP, Raf, CycY, Sur-8, Fas1, Ccdc114, Pglym78, CG11882,
Prx5, CG7215, wol, ed, Scgalpha, Paip2, CG31798, CG17544, RhoGAP19D, CG1812, Srp14, EloB, kuk, lov, CG13671, Arl5, CG13096, knrl, MFS14, ClC-c, CG5235, raw, ps, mute, kug,
Ufm1, Sirt1, PDCD-5, MED10, Lnk, Hsc20, DnaJ-H, Dcr-2, Galphai, CG11444, kkv, Usp10, CG1172, eIF3f1, HSPC300, CG3163, bug, Diap2, CG11263, dpp, Trf4-1, chb, atl, Wsck, CG5359,
Vinc, CG4619, Arglu1, Datp, msn, RpL8, CG3626, spri, slim, Ttd14, CG3529, mib1, Sgt1, goe, Kul, CG34355, modSP, Nf-YB, CG10462, heph, bves, Stt3A, DNAlig1, DCTN1-p150, DCP1,
CG8833, CG16820, Orc5, CG10874, Arpc1, scramb1, Txl, CG10576, Glo1, beag, CG34417, CG17600, CG17598, Ada, smal, mRpS26, CG13698, Rpn10, CG33641, Fsn, Dp, msl-1, Sxl, CG6695, CG31125,
CG10336, roq, Nuak, Eaf, Axs, Hml, wg, dia, Trx2, Rhau, Rad23, Nadk1a, Hydr1, CG18659, pyd, mts, btd, Rack1, p23, MME1, CG31908, CG2924, CrebB, tex, CG5902,
CG13603, Ubc6, dpr1, CG30389, for, Or9a, Neb-cGP, Ubr1, Syx16, HERC2, Obp51a, GlcT, CG2921, Ogdh, Tsp42Ee, Tsp42Ed, CG30195, CG2852, CG18265, dnr1, spi, RPA1, Mcm2, Snap24, CG8478,
CG11018, Rpn1, Jra, CG33203, Aps, Acsl, wac, poe, DIP2, CG4991, CG16700, CSN3, CG11456, sfl, Vps8, N, Art4, sro, homer, Liprin-alpha, ASPP, mod(mdg4), Ptpmeg2, hth, RpS20,
CG17271, lilli, NTPase, CG34054, CG12112, milt, ZAP3, CG2972, beta-PheRS, salm, link, CG3808, mRpL55, cdi, ATPsynD, ovo, erm, bc10, Tsp86D, SelR, CG13896, Jupiter, CG31195, CG14710, Taf3
